HP_DESMOID_TUMOR
Homo sapiens, MSigDB 2026.2.Hs, Human Phenotype Ontology

Desmoid tumor. Desmoid tumors are rare, locally aggressive, fibroblastic soft-tissue tumors that are characterized by infiltrative growth and tendency to recur. Desmoid tumors do not metastasize but can arise in any part of the body: extra-abdominal (appear in the head and neck, chest, extremities), and abdominal wall or intra-abdominal (originating in tissue that connects abdominal organs). [PMID:32004793, PMID:37436594]

Exact source: HP:6001034

Members (7):
APC, BMPR1A, CTNNB1, GREM1, MUTYH, POT1, SPRED1
